Organism: Homo sapiens
Source: Enrichr library GO Molecular Function 2026
Set type: genes annotated to a Gene Ontology molecular function
Resource: http://www.geneontology.org/

Genes (27):
ATP5F1A, ATP5F1B, CD244, CD4, CD74, CD81, CD8A, CD8B, CLEC7A, COL2A1, DERL1, FCRL6, HLA-E, KIR2DS4, KIR3DL2, LAG3, LILRB1, LILRB2, MARCHF1, MARCHF8, PILRA, PILRB, TAP1, TAP2, TAPBP,
TUBB, TUBB4B

Gene set: MHC Protein Binding (GO:0042287)
